PMC1951379 F6
Homo sapiens, Enrichr library PFOCR Pathways 2023

Study: PMC1951379
Set type: genes read from a pathway figure of a published paper
Resource: https://pfocr.wikipathways.org/

Genes (10):
- STAT1 (signal transducer and activator of transcription 1)
- STAT2 (signal transducer and activator of transcription 2)
- IFIT3B
- IFITM1 (interferon induced transmembrane protein 1)
- JAK1 (Janus kinase 1)
- IFIT3 (interferon induced protein with tetratricopeptide repeats 3)
- TAP1 (transporter 1, ATP binding cassette subfamily B member)
- CP (ceruloplasmin)
- TYK2 (tyrosine kinase 2)
- JAK2 (Janus kinase 2)
